Transcription factor: OLIG1 (oligodendrocyte transcription factor 1)
Species: Homo sapiens
Database: ChEA3, GTEx co-expression library
Content: the 300 genes whose expression follows the factor's most closely across GTEx samples

Co-expressed genes (300):
OLIG2, HIPK2, PLEKHB1, PHACTR3, SLCO1A2, LHFPL3, MTURN, SHTN1, BCAN, TNR, LINC00320, PAAF1, FGF1, BCAS1, HMX1, SEPTIN4, SOX8, GDF1, KLHL32, FEZ1, CLIP2, POU3F3, PCDH9, SCD5, C18orf32,
NPAS3, OMG, QDPR, AMER2, TP53INP2, C12orf76, FAM181B, ASPHD1, GOLGA7, DSCAM, MTSS2, TSR2, RAB11FIP4, ENOPH1, GPRC5B, RFTN2, KCNJ10, PAQR6, OPALIN, TSC22D4, PRR18, TMEM235, PLPPR1, METRN, SEPTIN7,
MAP4K4, PKP4, TMEFF1, KIAA0930, SPOCK3, POU3F2, LINC01630, PHLPP1, NIPA1, MT3, PTPRZ1, GPM6B, NLGN3, LINC03122, CSPG5, MIR9-1HG, DYNC1LI2, PEA15, ADORA1, KIF6, ENHO, ERMN, ITPK1, BAALC, PAIP2B,
CNP, CTNND2, NTM-AS1, GDF11, DLL3, NKX6-2, PHYHIPL, ANKRD40, PIP4K2A, MEGF10, CDH20, SEPTIN8, PANTR1, LPAR1, PSG8-AS1, TTYH1, APLP1, B3GAT1, SLAIN1, LINC01608, FAM107A, LINC01102, TMEM151A, DIPK1C, LINC00237,
GMFB, GAREM2, MIR9-2HG, PDE6B, NKAIN4, ROM1, GRM3, TBCB, SLC48A1, FBXO2, HEPACAM, GPR37L1, LLGL1, IGIP, QKI, AMZ1, BDNF-AS, CLDND1, LRRC4B, PCYT1B, TMEM229A, GRID1, CDK19, HDDC2, C1orf122,
TRIM2, LUZP2, LINC00486, TRIM41, FAM219A, VSTM2B, SH3GL3, CCP110, AGAP1, ARHGEF26-AS1, KCNIP1, MMD2, MDGA2, SOX2, YWHAE, TULP4, LINC01114, PCDH15, OBI1-AS1, ACBD5, HDAC11, LIX1, NDRG2, DBNDD2, MED29,
VXN, NIFK-AS1, WDFY3-AS2, SLC25A18, LGI3, CNDP1, CNTN2, LINC01792, SAP18, PAQR8, DCLK2, ASIC1, DSCAML1, ADAP1, PSD2, PSRC1, GET1, IL17D, CDK2AP1, DENND5A, NKAIN2, MOBP, COL20A1, ANKS1B, TTYH2,
CSAG1, CACNG7, FAM168A, PEX5L, GPR62, PRTFDC1, GNAO1, COBL, AIFM3, SLC6A1, C10orf90, STMN4, CERCAM, MOG, CENPB, C1QL1, ADARB2, ERBIN, PTP4A2, MLC1, CRB2, MARCKSL1, DTNA, PPP2CB, PPP2R2B,
LINC01299, FRMD5, CADM2, LHPP, KCNK10, NORAD, C1QL2, DNER, COPS9, ELFN2, GPR85, KLHL2, TMEM144, LINC01546, NTSR2, PPP2R2C, HCN2, NCAM2, GRIK4, GABRG1, WASF3, RNF220, C22orf46P, PMP2, FAHD2CP,
CACNG4, DBX2, USP46, SFXN5, GPR37, NUDT3, NACC2, NR4A2, LINC02123, RAP2A, TCEAL7, RAB40B, TPPP, SHISA7, MVB12B, ZEB2, TUBB2B, SLITRK2, COX6A1, TMEFF2, NDP, ADCYAP1R1, APC2, COLGALT2, FXYD7,
NACAD, FAM171A1, ARNT2, DEAF1, PTPN11, DPYSL2, KBTBD11, NKX2-2, LYPD1, FMNL2, MAP7, B3GAT2, SEC14L5, SMOX, SLC24A2, HSD11B1L, CPB2-AS1, PACS2, ZNF853, HDHD2, PALM, ADGRB1, ZBTB8B, KIF5B, ATG4C,
HDAC2-AS2, BCYRN1, SMIM45, STOX1, CADM4, LOH12CR2, ZNF664, MAGI2, TMA7, LINC00641, TFPT, EVI5L, FAM171B, LSAMP, FOXO4, SMIM29, LANCL2, KIF1A, HAGHL, ADCY8, KIF5C, PLP1, NICOL1, SCRG1, GCSH
